Organism: Homo sapiens
Source: Gene Ontology annotations
Aspect: biological process
Evidence codes: IDA direct assay; IEA electronic annotation; IMP mutant phenotype; ISS sequence or structural similarity

Genes annotated directly (3):
- SNX33 (sorting nexin 33): involved in, IMP PMID:21048941
- KCNN4 (potassium calcium-activated channel subfamily N member 4): involved in, IDA PMID:24591580
- CARMIL1 (capping protein regulator and myosin 1 linker 1): involved in, IDA PMID:19846667

Genes annotated directly: involved in, ISS; IEA (4):
MAPKAPK2, MAPKAPK3, DOCK2, PYCARD

Shown not to apply (1):
- RAB34 (RAB34, member RAS oncogene family): involved in, IDA PMID:17881736

GO term: macropinocytosis
An endocytosis process that results in the uptake of liquid material by cells from their external environment by the 'ruffling' of the cell membrane to form heterogeneously sized intracellular vesicles called macropinosomes, which can be up to 5 micrometers in size.
Identifier: GO:0044351
Parent terms: is a pinocytosis
